# spinocerebellar ataxia 17

Organism: Caenorhabditis elegans
Source: Alliance of Genome Resources disease annotations
Evidence codes: IEA electronic annotation

An autosomal dominant cerebellar ataxia that is characterized by chorea, dementia, dystonia, spasiticity and seizure, has material basis in CAG repeat expansion in the TBP gene.

Associated genes (1):
- tbp-1 (TATA-box-binding protein): implicated via orthology, IEA based on SPT15 (Sce), TBP (Hsa), Tbp (Mmu)

Identifier: DOID:0050967
Synonyms: cerebelloparenchymal disorder II; CPD2; CPD, late-onset recessive type; HDL4; Huntington's Disease-Like 4; Huntington Disease-Like 4
Parent terms: is a digenic disease; is a autosomal dominant cerebellar ataxia; is a olivopontocerebellar atrophy
